GCM1 (GCM transcription factor 1)
Homo sapiens, ChEA3 tissue library, pancreas

Content: genes co-expressed with the factor in samples of this tissue

Co-expressed genes (300):
RP5-928E24.4, RPS3AP46, CTD-2062F14.2, EMX2, GPR85, SLC25A48, HMGN1P14, GBP1P1, PPM1N, ZNF66, CDY7P, RP11-480O10.2, PPP1R12BP1, VN1R8P, RPL22P18, RP11-159K7.1, UBE2HP1, RP5-964H19.2, MTHFD2P1, AC008686.1, CTD-2299E8.1, SEC63P2, PRAMEF17, RP11-266E8.2, CTD-3233P19.8,
RP6-159A1.2, RP11-43P5.1, AC004386.4, RP11-329N22.2, RPL7AP69, GNAQP1, RP11-638L3.4, AC025263.3, DNAJB5P1, MTATP8P2, AK6P2, PSMC1P3, OR7E55P, BRD7P1, RP11-534I8.1, RP3-455H14.1, RP11-307L3.2, RP11-420K14.1, RPS5P7, AC091493.1, CELF5, RP11-382J24.2, CTAGE12P, ZNF736P11Y, LARP1BP1,
RP11-350G24.2, RP11-531F16.3, FGF8, FARSBP1, RP13-383K5.4, KRTAP5-4, HTATSF1P1, RPGRIP1, RP11-93O17.2, OR7E148P, RP11-104C4.6, MSX1, EFR3B, RPS2P45, OR2H2, RP11-703I16.3, CYCSP35, RP11-1217F2.22, RP11-113I24.1, SCUBE1, RP11-66N5.2, OR8B5P, MYOG, ZNF72BP, SLC35G3,
AC090453.1, RP11-548N1.1, CDC42SE1, MTND4P13, RP11-472B18.1, CRB1, TSPY5P, NDUFB4P2, DASS-23B5.1, IMPDH1P6, OR7E21P, UBTFL9, MARK2P8, CD3G, OTUD4P1, UBE2NL, LMO3, SDAD1P2, VEZF1P1, RP11-628J14.1, MTND1P14, ADRB1, CDKL1, ERHP1, RP4-775C13.1,
OR7E35P, RPS20P35, IFNL3P1, ZNF284, RPL23AP19, LYPD4, PDGFA, TPT1P12, SYCP3, SULT1A1, RP11-364M6.1, RP11-309P22.1, MTND2P40, NIFKP4, RHD, ABC7-42418200C9.1, KLLN, SDHCP4, MTND5P21, CMB9-14B22.1, ZNF92P2, RP1-292B18.1, RP11-532L16.1, GRM3, RP3-341D10.1,
RP11-503N18.5, WIF1, RP11-342F17.2, TBR1, FUCA1P1, SHLD2P2, PPP1R2B, HNRNPA1P47, RP11-883G10.1, CCNDBP1, AC010733.5, RPL6P21, AC073264.10, TPT1P11, UBTFL11, CIBAR1P1, RPS3AP5, FAM110D, CTD-2538A21.1, NPM1P14, KXD1, ALG14, PPIL6, PCNX2, MYADML,
BCDIN3D, RP11-494M8.1, RP11-347H15.2, KB-1980E6.2, TUBB4BP7, FAM76A, RNASEH2B, ZNF723, ZNF688, RP11-451G4.2, TTC39C, CT55, DCUN1D3, RP11-354K4.1, NT5C3AP1, DLX6, AC004938.5, RPL7P36, RP5-994D16.11, AC017078.1, AC073055.2, YWHAQP7, TMEM239, HMGB3P5, EYA1,
NPM1P11, RP11-21G15.1, GDPGP1, RP11-473P24.2, DDX6P2, TEX56P, SERBP1P1, HNRNPA1P28, GTF2IRD2P1, SHCBP1L, SVIL2P, AKAP17BP, USF1, PGBD4, ARIH1, RP4-673D20.6, CNR2, OPRK1, CCNL2P1, RHOXF2B, MS4A10, AICDA, ERBB4, RPS6P21, SRGAP2B,
CD47, RP11-792A8.3, SLC13A1, ENO4, WNT3, MIR9-1HG, FGF18, INTS6, RP4-791C19.1, EIF2S2P5, SPMIP2, RP11-163G10.2, RAD51AP1P1, ZNF285, MYO3B, CSF2RA, MARVELD2, RP11-608O8.2, CACNG2, RP11-383G6.4, RP11-474L11.5, SALL3, ZNF849P, CNDP1, ZNF733P,
SDC3, YWHAZP3, NAP1L1P2, PMS2P5, RP1-34L19.1, OFD1P17, BAG4, RP11-349N19.2, GSTA9P, ZNF519P3, ST13P3, KLHL34, RPL4P1, HNRNPA1P23, CFAP53, RP11-256K7.1, SCRG1, RP11-613H2.2, AC015688.3, TUBBP2, PSG2, RP11-466F5.9, PGK1P2, SLC60A2P1, IL5RA,
HSP90AB3P, RP11-129B9.1, GAN, SERAC1, STAR, AC013470.6, RPL7AP64, RPL7AP31, EEF1GP3, RPL23AP48, RP11-112N23.1, HS3ST3B1, RP11-359H18.2, LILRA5, MS4A2, ELAVL3, ADNP, TNIP3, ZNF680P1, CSRP3, SPATA6, RP11-694O4.1, NDUFAF4P2, RP11-114M5.1, BNIP3P8,
MTND5P29, RP11-462L8.2, BROX, ZNF736P1Y, PPIAL4G, RP11-362F19.2, USP44, RP11-179A10.2, RP11-123C21.2, RP11-39C10.1, KIAA1210, AC108039.1, SENP2, RP11-516A11.1, NKX3-1, FMR1, TPM4P1, EEF1A1P31, IBA57, PRSS3P1, SLC26A4, ATP8A2P2, GPATCH2, TMPRSS11B, CDR1
